SLUG
Homo sapiens, miEAA, TransmiR Transcription factors precursor

microRNAs (3):
hsa-mir-200a hsa-mir-200b hsa-mir-200c
